Transcription factor: AEBP2 (AE binding protein 2)
Species: Homo sapiens
Database: TransmiR v3, ChIP-seq

Level 1: binding at a predicted promoter (5):
hsa-mir-10a, hsa-mir-196b, hsa-mir-8089, hsa-mir-6720, hsa-mir-12136
